hemolytic anemia
Mus musculus, Alliance of Genome Resources disease annotations

A normocytic anemia that is characterized by the rate of descruction of red blood cells exceeding the rate than they can be made.

Identifier: DOID:583
Parent terms: is a normocytic anemia
Child terms with annotated genes: Rh deficiency syndrome (1); hemolytic-uremic syndrome (21); hemoglobinuria (8); congenital hemolytic anemia (121); autoimmune hemolytic anemia (2)
Evidence codes: IEA electronic annotation

Associated genes (17):
- G6pd2 (glucose-6-phosphate dehydrogenase 2): implicated via orthology, IEA based on g6pd (Dre)
- Fcgr3 (Fc receptor, IgG, low affinity III): implicated via orthology, IEA based on FCGR2A (Hsa)
- Fcgr2b (Fc receptor, IgG, low affinity IIb): implicated via orthology, IEA based on FCGR2A (Hsa)
- Gpx1 (glutathione peroxidase 1): implicated via orthology, IEA based on GPX1 (Hsa)
- Alas2 (aminolevulinic acid synthase 2, erythroid): marker via orthology, IEA based on Alas2 (Rno)
- Pgk1 (phosphoglycerate kinase 1): implicated via orthology, IEA based on PGK1 (Hsa)
- Itpa (inosine triphosphatase (nucleoside triphosphate pyrophosphatase)): implicated via orthology, IEA based on ITPA (Hsa)
- Abo (ABO, alpha 1-3-N-acetylgalactosaminyltransferase and alpha 1-3-galactosyltransferase): implicated via orthology, IEA based on ABO (Hsa)
- Hp (haptoglobin): implicated via orthology, IEA based on HP (Hsa)
- Hmox1 (heme oxygenase 1): implicated via orthology, IEA based on HMOX1 (Hsa)
- Gclc (glutamate-cysteine ligase, catalytic subunit): implicated via orthology, IEA based on GCLC (Hsa)
- Cd59b (CD59b antigen): implicated via orthology, IEA based on CD59 (Hsa)
- Rhag (Rh associated glycoprotein): implicated via orthology, IEA based on RHAG (Hsa)
- A2m (alpha-2-macroglobulin): implicated via orthology, IEA based on A2m (Rno)
- Ak1 (adenylate kinase 1): implicated via orthology, IEA based on AK1 (Hsa)
- Cd59a (CD59a antigen): implicated via orthology, IEA based on CD59 (Hsa)
- G6pdx (glucose-6-phosphate dehydrogenase X-linked): implicated via orthology, IEA based on g6pd (Dre)

Further genes annotated to more specific terms (136):
Pklr Cfi Gstm3 Hbb-bh0 Slc4a2 Cyp2c50 Hk1 Slc4a4 Hfe Il6 Cyp2c38 Pecam1 Plat Apoe Cd40lg Hamp2 Klf1 AI182371 Cyp2c37 H2-Ab1 Ctla4 Tslp Cdan1 Cdin1 Mdfic
F2 Tert Racgap1 Cyp2c29 Thbd Pigt Cfb Slc4a7 Il1rn Cfhr1 Bcl11a Gata1 Cfhr2 Alb Igfbp3 Pon1 Ifng Cyp2c39 Ackr1 Alad Cttn Ccl2 Nt5c3 Spta1 Hamp
Kcnn4 Ank1 Piezo1 Il1b Sec23b Hc Gp1ba Piga Cyb5r1 Adamts13 Slc4a11 Nppb Atrx Gh Hbb-b1 Il1a Hba-a2 Ephb4 Epb41 Gch1 Hmbs Hbb-bh1 Kif23 Hba Ammecr1
Tnf Hbs1l Cyb5r3 Vegfa H2-Aa Slc4a9 Diaph3 Sptb Ins1 Cd36 Piezo2 Ins2 Slc4a5 Cyb5a Epb42 Ppp1r15a Pgf Gpi1 Cfhr4 Hbb-bh2 Sftpa1 Nos3 Hbb-bt Slc4a3 C1galt1c1
Gsr Gstm2 Cd46 Slc4a1 Hbb Hbb-bs Pla2g7 Hba-a1 F3 Gstm6 Slc4a10 Rhd Lpin2 C3 Il10 Gss Cxcr4 Apob Tpi1 Slc4a8 Mbl2 Hbb-y Man2a1 Rr320 Col1a1
Gstm1 Gstt1 Tgfb1 Atp11c Sec23a Cfh Hbb-b2 Il1rl1 Add2 Mthfr Lbr
